Organism: Rattus norvegicus
Source: Alliance of Genome Resources disease annotations
Evidence codes: IEA electronic annotation; IEP expression pattern; IMP mutant phenotype

Associated genes (5):
- Bdnf (brain-derived neurotrophic factor): marker, IEP PMID:30425618
- Ache (acetylcholinesterase): marker, IEP PMID:20645790
- Htr2a (5-hydroxytryptamine receptor 2A): implicated, IMP PMID:15507224
- Tph2 (tryptophan hydroxylase 2): marker, IEP PMID:24055683 | implicated, IMP PMID:30425618
- Crp (C-reactive protein): marker via orthology, IEA based on CRP (Hsa)

Further genes annotated to more specific terms (16):
Adcyap1r1, Bax, Oprm1, Hspa5, Ntrk2, Grin2a, Bcl2, Nr3c1, Il2, Sigmar1, Casp12, Wfs1, Pdia3, Casp9, Ank3, Mdm2

Disease: acute stress disorder
An anxiety disorder that has symptom flashbacks, has symptom bad dreams, has symptom frightening thoughts, has symptom avoidance or has symptom hyperarousal of PTSD occurring within one month of a traumatic experience as Acute Stress Disorder or ASD.
Identifier: DOID:6088
Synonyms: acute stress disorders; acute stress disorders, traumatic; acute stress reaction; traumatic stress disorder; traumatic stress disorders
Parent terms: is a anxiety disorder; is a Trauma and Stressor Related Disorders
Child terms with annotated genes: post-traumatic stress disorder (18)
